abdominal tracheal pit 2
Drosophila melanogaster, FlyBase phenotype annotations (phenotypic class, or the anatomical structure affected)

Tracheal pit of the second abdominal segment of the embryo.

Identifier: FBbt:00000203
Synonyms: tracheal pit 4
Parent terms: is a abdominal tracheal primordium 2; is a abdominal tracheal pit

Genes whose perturbation gives this phenotype (1):
- hh (hedgehog): hh<8> PMID:11290298
